Gene list: CLCN7
Species: Homo sapiens
Database: Harmonizome dataset Pathway Commons Protein-Protein Interactions
Description: chloride channel, voltage-sensitive 7. The product of this gene belongs to the CLC chloride channel family of proteins. Chloride channels play important roles in the plasma membrane and in intracellular organelles. This gene encodes chloride channel 7. Defects in this gene are the cause of osteopetrosis autosomal recessive type 4 (OPTB4), also called infantile malignant osteopetrosis type 2 as well as the cause of autosomal dominant osteopetrosis type 2 (OPTA2), also called autosomal dominant Albers-Schonberg disease or marble disease autosoml dominant. Osteopetrosis is a rare genetic disease characterized by abnormally dense bone, due to defective resorption of immature bone. OPTA2 is the most common form of osteopetrosis, occurring in adolescence or adulthood. [provided by RefSeq, Jul 2008] (NCBI Entrez Gene Database, 1186)
Link: http://www.ncbi.nlm.nih.gov/gene/1186
Set type: interacting protein
Association: protein-protein associations from low-throughput or high-throughput protein-protein interaction data
Measurement: association by data aggregation

Genes (469):
ABI1, ABR, ACAP2, ACSF2, ADRM1, AGK, ANAPC7, ANKFY1, ANXA6, ANXA9, AP1S1, AP2A1, AP2A2, AP2B1, AP2M1, AP3B1, AP3D1, AP3M1, AP3S1, APPL2, ARAF, ARAP3, ARCN1, ARF6, ARFGEF1,
ARFGEF2, ARFRP1, ARHGAP1, ARHGAP17, ARHGAP18, ARHGAP8, ARHGEF1, ARHGEF10L, ARHGEF2, ARHGEF26, ARL15, ARL2, ARL5A, ARL6IP1, ARL8B, ATG3, ATP6V0C, ATP6V1A, ATP6V1B2, ATP6V1C2, ATP6V1D, ATP6V1E1, ATP6V1H, ATR, BAIAP2,
BCAP31, BIN1, BLOC1S1, BLOC1S2, BLOC1S4, BNIP1, CAB39, CALM1, CALR, CASK, CDC23, CDC42, CDC42BPB, CDC42BPG, CDC42SE2, CDIPT, CDK1, CDK11A, CDK5, CHEK1, CHMP6, CHP1, CIB1, CISD2, CKAP5,
CLASP2, CLN5, CLPB, CLTA, COG3, COG4, COG5, COPB1, COPB2, COPE, COPZ1, CPLX1, CREB3, CSNK1D, CSNK2A2, CTSA, CUX1, DCTN2, DGKQ, DIAPH1, DNM1L, DOCK1, DOCK5, DOP1B, DTNBP1,
DUSP3, DYNC1I2, DYNC1LI1, DYNC1LI2, DYNLL1, DYNLRB1, ECSIT, EGFR, EHD1, EHD4, ELMO3, EPB41L2, EPB41L5, EPHB2, ERBB3, ERBIN, ERGIC1, ERGIC2, ERLIN2, EXOC1, EXOC2, EXOC3, EXOC4, EXOC5, EXOC6,
EXOC7, EXOC8, EXPH5, FERMT1, FGD3, FGD4, FIG4, FLII, FNBP1L, GADD45GIP1, GALC, GAPVD1, GBA1, GBF1, GDI2, GM2A, GNA11, GNAQ, GOLGA7, GOLIM4, GOLPH3, GOLPH3L, GOLT1B, GOPC, GOSR1,
GOSR2, GPRC5A, GRTP1, GSK3B, GTPBP1, HAUS1, HAUS3, HAX1, HGS, HIP1, HIP1R, HLA-B, HOOK1, HOOK2, HTT, ILK, IRF9, IST1, ITPK1, JAK1, KHDRBS1, KIF11, KIF5B, KLC1, KLC2,
KLC4, KNTC1, LAMP1, LAMP2, LAMTOR3, LANCL1, LEMD3, LIN7C, LRBA, LSG1, LYN, MAD2L1, MAP1S, MAP2K2, MAP2K3, MAP2K4, MAPK1, MAPK13, MAPK14, MAPK3, MAPK8, MAPKAPK2, MCM2, MOB1B, MON2,
MOSPD2, MTOR, MVB12A, MVP, MYO6, MYOF, NAAA, NAGLU, NAPA, NAPG, NCAPG, NCSTN, NEDD1, NEK6, NEK9, NEU1, NF1, NF2, NIBAN2, NKIRAS2, NRAS, NSF, NUDC, OSBP, OSBPL11,
OSBPL3, OSBPL8, OSTM1, OXSR1, PACS1, PACSIN2, PCTP, PCYOX1, PDCD4, PDS5A, PDS5B, PDZD8, PGAM5, PHLDA2, PHLDA3, PICK1, PIK3R1, PIK3R4, PITPNA, PITPNM1, PLA2G4A, PLEK2, PLEKHA1, PLEKHF2, PLIN3,
PMF1, PPM1B, PPP1CA, PPP2R1B, PPP2R2A, PPT1, PRKAA1, PRKAB1, PRKAG1, PRKAR2A, PRKDC, PSAP, PSEN1, PTK2, PTK2B, PTP4A1, PTPN1, PTPN6, PTPN9, RAB13, RAB18, RAB1A, RAB1B, RAB20, RAB21,
RAB25, RAB2A, RAB35, RAB3GAP2, RAB43, RAB5A, RAB5B, RAB7A, RAB8A, RAB9A, RABL2A, RAC1, RALA, RALB, RANBP1, RANGAP1, RAP1A, RAP1GDS1, RAP2B, RB1, RBX1, REPS1, RHEB, RHOA, RHOF,
RHOG, RHOT1, RHOT2, RIC8A, RIN1, RINT1, RMND1, ROCK1, RPS6KA1, RPS6KA3, RPS6KA4, RPS6KA5, RRAS, RRAS2, RSU1, RUFY1, SACM1L, SCAMP1, SCAMP2, SCAMP3, SCAMP4, SCARB2, SCFD2, SCYL1, SDF4,
SEC22B, SEC31A, SEC61A1, SEC61B, SEC61G, SEL1L, SELENBP1, SEPTIN10, SEPTIN11, SEPTIN2, SEPTIN7, SEPTIN8, SEPTIN9, SFT2D2, SGK3, SH2D3A, SH3BP1, SH3GL2, SH3GLB1, SH3GLB2, SHD, SIGMAR1, SKP1, SLC30A9, SMAD2,
SMAD4, SMC1A, SMC3, SMC4, SNAP23, SNAP29, SNAPIN, SNF8, SNTB2, SNX1, SNX12, SNX13, SNX14, SNX15, SNX17, SNX2, SNX27, SNX3, SNX4, SNX5, SNX6, SNX7, SNX8, SNX9, SPC25,
STAM, STARD7, STAT1, STAT3, STAT5A, STAT5B, STAT6, STEAP3, STK38, STK39, STOML2, STX12, STX17, STX18, STX3, STX4, STX5, STX7, STXBP2, STXBP3, SYK, SYNJ2BP, TAGLN2, TAOK1, TAOK3,
TAP1, TAP2, TBC1D1, TBC1D10B, TBC1D15, TBC1D17, TBC1D4, TBC1D9B, TELO2, TGFBRAP1, TJP2, TLN1, TM9SF1, TMED1, TNFAIP8, TNK1, TRAPPC3, TRAPPC4, TRAPPC5, TRIM28, TSC1, TSG101, TTC19, TTI1, TUBGCP2,
TXLNA, UBC, UNC93B1, URGCP, USE1, USO1, USP9X, VAC14, VAMP3, VAPA, VAPB, VASP, VPS11, VPS16, VPS18, VPS25, VPS26A, VPS28, VPS29, VPS33A, VPS33B, VPS35, VPS36, VPS37B, VPS39,
VPS45, VPS51, VPS52, VRK1, VTA1, WASH2P, WASHC4, WASHC5, WDFY1, WDFY3, WLS, XPO4, XPO7, XPOT, YIF1A, YKT6, ZFPL1, ZW10, ZWILCH
